# Skin_Alonso07_41genes

Organism: Homo sapiens
Source: GeneSigDB
Tissue: Skin
Study organism: Human
Platform: Custom cDNA Array
Source paper: PMID 17409456, Table31

Table 3. EMT-related genes

Genes (35):
SPA17, TUBB3, ANLN, RRAGA, SERPINA3, CTSB, WNT2, SPARC, CDH10, EDNRB, CD63, DSG2, PFN1, MFAP1, LUM, PAPPA, ITGAV, APLP2, PRKCA, CX3CR1, FZD1, HMMR, SELENOP, EDN2, CDH2,
SMARCA1, RAN, FGG, RAB1A, EMP1, PCDH9, MMP2, ENC1, SDCBP, CLIC4
